Organism: Homo sapiens
Source: miEAA, NPInter mature

microRNAs (16):
hsa-miR-1205 hsa-miR-1266-5p hsa-miR-185-3p hsa-miR-1909-3p hsa-miR-1976 hsa-miR-3175 hsa-miR-326 hsa-miR-330-3p hsa-miR-370-3p hsa-miR-4270 hsa-miR-4271 hsa-miR-4314 hsa-miR-580-3p hsa-miR-591 hsa-miR-615-3p hsa-miR-9-3p

microRNA set: PPP2R5D
